Ileal sodium/bile acid cotransporter (SLC10A2)
Therapeutic Target Database, successful target

Gene: SLC10A2
Synonyms: Solute carrier family 10 member 2; Sodium/taurocholate cotransporting polypeptide, ileal; SLC10A2; Na(+)dependent ileal bile acid transporter; Ileal sodiumdependent bile acid transporter; Ileal Na(+)/bile acid cotransporter; ISBT; IBAT; Apical sodiumdependent bile acid transporter; ASBT
Function: Plays a critical role in the sodium-dependent reabsorption of bile acids from the lumen of the small intestine. Plays a key role in cholesterol metabolism.

Drugs by highest clinical status
Approved: Odevixibat; Maralixibat
Phase 3: A-3309 (inhibitor)
Phase 2: S-8921 (inhibitor); 264W94 (modulator); GSK2330672 (modulator); LUM001 (inhibitor)
Phase 1/2: Taurocholic Acid (modulator)
Phase 1: 1614235 + 2330672 (modulator)
Investigative: AZD-7806 (modulator)
